Set: PMC10037107-JEM 20221755 TableS6.docx-0-IL4-p E382Q-STAT6 Targets In Jurkats 3 STAT6
Species: Homo sapiens
Database: Enrichr library Rummagene transcription factors
Study: PMC10037107
Set type: gene sets mined from supplementary tables of open-access papers
Resource: https://rummagene.com/

Genes (74):
ADAMTS17, AFF3, ARHGAP23, ARHGEF10, ATP9A, BCL9L, BLK, CBFA2T3, CD5, CD6, CD79A, CD82, CDKN2D, CHRNA3, CNN2, DDIT4, DPYSL2, DTX1, DUSP2, E2F2, ELF4, ERGIC1, FAM53B, FAM78A, FCMR,
FGFR1, FXYD2, GAS7, GIMAP4, GPR68, HES1, ID3, IL9R, ITGAL, KCNH2, KLF13, LAT, MOB3A, NECTIN1, NOTCH1, NOTCH3, PCBP3, PI16, PIK3C2B, PLCH1, PLEKHF1, PLXND1, PMEPA1, PPP1R16B, PRKD2,
PTCH1, RAP1GAP, RAP1GAP2, RORC, RXRA, SASH3, SBK1, SH3TC1, SIT1, SLA2, SLC29A4, SLC43A2, SLC6A6, SLC7A5, SMIM3, SPSB1, STAT5A, STING1, TET3, TMC8, TNFRSF1A, TPST2, USP20, ZKSCAN8
